Organism: Schizosaccharomyces pombe
Source: PomBase single-locus phenotype annotations

Genes whose perturbation gives this phenotype (2):
- bhd1 (folliculin bhd1): bhd1delta (deletion, cell growth assay) PMID:34805795
- fnp1 (folliculin complex subunit fnp1): fnp1delta (deletion, cell growth assay) PMID:34805795

Phenotype: sensitive to bafilomycin A1
A phenotype observed in the vegetative growth phase of the life cycle in which cells show increased sensitivity to bafilomycin A1. Cells stop growing (and may die) at a concentration of bafilomycin A1 that allows wild type cells to grow.
Identifier: FYPO:0000756
Synonyms: hypersensitive to bafilomycin A1; sensitive to bafilomycin A1 during vegetative growth
Parent terms: is a increased sensitivity to chemical during vegetative growth
